Disease: chronic atrial and intestinal dysrhythmia
Species: Xenopus laevis
Database: Alliance of Genome Resources disease annotations
Description: A syndrome characterized by a unique combination of cardiac arrhythmias and intestinal pseudo-obstruction. It has material basis in the mutated SGOL1 protein. Distinctive clinical features include atrial dysrhythmias, sick sinus syndrome (SSS) and valve anomalies and chronic intestinal pseudo-obstruction (CIPO).
Identifier: DOID:0060339
Synonyms: CAID; CAID syndrome
Parent terms: is a intestinal pseudo-obstruction; is a heart disease; is a syndrome; is a Cardiac Arrhythmias
Evidence codes: IEA electronic annotation

Associated genes (1):
- sgo1.L (shugoshin 1 L homeolog): implicated via orthology, IEA based on SGO1 (Hsa)
